Kinase: LRRK2 (leucine rich repeat kinase 2)
Organism: Homo sapiens
Source: KEA3, PhosD.All library
Content: substrates predicted by PhosD

Predicted substrates (130):
PKN1 RAC1 UPF2 EPS8L2 NOTCH1 PRKCZ TNPO1 CSNK2A1 CDC42 STK24 PRKDC RAB3D CAMK2A MAPK10 NEK1 PLXNA1 MPRIP RPS6KB1 ARHGEF7 TRIB3 MAP3K5 MAP3K8 MAP2K3 RAB5B CNOT9
PRKACA MTOR MARK2 DAPK1 CTNNB1 IRAK1 PHLPP2 PLXNB1 GSK3A TSC2 STK25 IKBKB TRIB2 NF2 ABL1 TTK RIPK2 MAP3K11 RPTOR RAB7A STK40 MAP2K4 ARHGEF6 PAK1 CAMKK1
CDK2 EGFR SH2B2 TAOK3 MSN CAMK1D GNB1 CLTC GRB10 CDK11B CHEK1 PLCG1 CSE1L ARPC1B ANKS4B STK4 CLK2 IBTK ILK PAK6 MAP2K7 GAB2 CDK1 RICTOR MST1R
RHOA RAB29 STK3 MAPK14 ERBB3 CAND1 EZR MAP2K6 MAPKAPK2 STK33 HTT PHLPP1 PREX1 PRKCQ GAK IRS1 PLK1 APPL1 AURKC AKT1 MAPK8IP1 AKT2 PPP2R1A ROCK1 LRRK2
NUP133 RAF1 RPS15 WNK4 PDPK1 ABL2 LRRK1 DAB2IP DAPP1 GSK3B PDCD4 RHEBL1 TAF7L IKBKE MAPK8IP2 SRC MATK CSK MKNK2 PKN2 ARHGEF2 DNM1 BRAF CHUK TBC1D4
PIK3CA PPP1R12A RAI14 RIPK1 EED
